GO term: regulation of establishment of protein localization to telomere
Species: Sus scrofa
Database: Gene Ontology annotations
Description: Any process that modulates the frequency, rate or extent of the directed movement of a protein to a specific location in the telomeric region of a chromosome.
Identifier: GO:0070203
Synonyms: regulation of establishment of protein localisation to telomere
Parent terms: is a regulation of establishment of protein localization to chromosome
Regulates: regulates establishment of protein localization to telomere
Child terms with annotated genes: negative regulation of establishment of protein localization to telomere (1); positive regulation of establishment of protein localization to telomere (1)
Aspect: biological process
Evidence codes: IEA electronic annotation

Genes annotated directly (2):
- USP7 (ubiquitin specific peptidase 7): involved in, IEA
- ACD (ACD shelterin complex subunit and telomerase recruitment factor): involved in, IEA

Further genes annotated to more specific terms (2):
- TERF1 (telomeric repeat binding factor 1)
- WRAP53 (WD repeat containing antisense to TP53)
